Organism: Caenorhabditis elegans
Source: Alliance of Genome Resources disease annotations
Evidence codes: IEA electronic annotation

Associated genes (1):
- cox-4 (Cytochrome c oxidase subunit 4): implicated via orthology, IEA based on COX4I1 (Hsa)

Disease: mitochondrial complex IV deficiency nuclear type 16
A COX deficiency, benign infantile mitochondrial myopathy that has material basis in homozygous mutation in the COX4I1 gene on chromosome 16q24.1.
Identifier: DOID:0070501
Synonyms: COX4I1-RELATED CONDITION; MC4DN16
Parent terms: is a autosomal recessive disease; is a COX deficiency, benign infantile mitochondrial myopathy
